GO term: chromosome, centromeric region
Species: Danio rerio
Database: Gene Ontology annotations
Description: The region of a chromosome that includes the centromeric DNA and associated proteins. In monocentric chromosomes, this region corresponds to a single area of the chromosome, whereas in holocentric chromosomes, it is evenly distributed along the chromosome.
Identifier: GO:0000775
Synonyms: centromere complex; chromosome, centric region
Parent terms: is a chromosomal region
Child terms with annotated genes: condensed chromosome, centromeric region (43); pericentric heterochromatin (5)
Aspect: cellular component
Evidence codes: IBA biological aspect of ancestor; IEA electronic annotation; ISS sequence or structural similarity

Genes annotated directly (3):
- dscc1 (DNA replication and sister chromatid cohesion 1): is active in, IBA
- mis18bp1 (MIS18 binding protein 1): is active in, IBA
- firrm (fignl1 interacting regulator of recombination and mitosis): located in, ISS

Genes annotated directly: located in, IEA (30):
cenpu, si:ch211-269e2.1, cenpk, stag2a, stag2b, cenpl, cenpm, cenpq, cenpi, suv39h1a, suv39h1b, daxx, wapla, rcc2, ngdn, cenpp, ppp2cab, cenpo, stag1b, cdca9, stag3, stag1a, waplb, lrwd1, cdk11b,
aurkb, sgo2, cep131, mis18a, rad21a

Genes annotated directly: is active in, IBA | located in, IEA (4):
- cdca8 (cell division cycle associated 8)
- cenpf (centromere protein F)
- oip5 (opa interacting protein 5)
- si:dkeyp-115e12.6 (si:dkeyp-115e12.6)

Further genes annotated to more specific terms (40):
dync1li2, kntc1, bub3, ncapd2, spc24, znf207b, pmf1, ndel1b, ndel1a, ska1, ska3, ska2, ndc80, zwilch, dctn1b, dync1li1, si:dkey-225f5.4, dsn1, bub1ba, pafah1b1a, seh1l, nuf2, gpatch11, apc, ttk,
cenpt, znf207a, bub1, cbx3a, clasp2, cbx1a, spout1, spdl1, pafah1b1b, meaf6, si:ch211-161h7.4, cenpe, atrx, phf2, plk2a
